Organism: Homo sapiens
Source: Enrichr library ARCHS4 IDG Coexp
Set type: genes whose expression correlates most with the named gene across public RNA-seq samples
Resource: http://amp.pharm.mssm.edu/archs4

Genes (299):
ABLIM2 ABRA AC007325.4 AC013461.1 AC096949.1 ACHE ACO2 ACTA1 ACTN2 ACTN3 ADPRHL1 ADSS1 AGBL1 AGL AK1 ALPK3 AMPD1 ANKRD2 ANKRD23 APOBEC2 ART1 ART3 ASB10 ASB11 ASB12
ASB14 ASB15 ASB2 ASB5 ATP1B4 ATP2A1 ATP2A2 ATPAF1 BIN1 BTBD1 C10orf71 CA3 CACNA1S CACNB1 CACNG1 CACNG6 CALML6 CAND2 CAP2 CAPN3 CASQ1 CASTOR2 CAV3 CFL2 CH17-472G23.4
CHRNA10 CKM CKMT2 CLCN1 CLIC5 CLTCL1 CMYA5 COQ10A COQ8A CORO6 COX6A2 COX7A1 CSRP3 CTNNA3 CYB5R1 DCAF6 DDIT4L DEPTOR DES DHRS7C DMD DNASE1L1 DUSP13B DUSP26 DUSP29
DUSP3 DVL1 DYRK1B ECPAS EEF1A2 ENO3 ESRRA EYA4 FABP3 FBP2 FBXO32 FBXO40 FEM1A FHIP1A FHL1 FHL3 FILIP1L FITM1 FLNC FSD2 FXR1 FXYD1 FYCO1 GAMT GOT1
GOT2 GPD1L GYS1 HHATL HJV HOXC10 HRC HSPB2-C11orf52 HSPB6 HSPB7 HSPB8 IDI2 IGFN1 IL17D ILRUN IP6K3 JPH1 JPH2 KBTBD12 KBTBD13 KCNJ11 KCNJ12 KCNS3 KIF13A KIF1C
KLHL30 KLHL31 KLHL34 KLHL38 KLHL40 KLHL41 LBX1 LDB3 LDHD LMCD1 LMOD2 LRRC14B LRRC2 LRRC20 LRRC30 LRRC39 MACROD1 MAMSTR MAP4 MAPK12 MAST2 MB MFN2 MLIP MSS51
MUSTN1 MYADML2 MYBPC1 MYBPC2 MYF6 MYH1 MYH2 MYH7 MYL1 MYL11 MYL2 MYL3 MYLK2 MYLK4 MYO18A MYO18B MYOM1 MYOM2 MYOM3 MYOT MYOZ1 MYOZ2 MYOZ3 MYPN NDUFS1
NEB NFE2L1 NIPSNAP2 NMRK2 NNT NRAP NT5C1A OBSCN OGDH PACSIN3 PADI2 PCNT PDE4DIP PDLIM3 PDLIM5 PEBP4 PERM1 PFKFB1 PFKM PGAM2 PGM1 PGPEP1L PHKG1 PHTF2 PKIA
PLCD4 PLN PLPP7 POPDC3 PPDPFL PPP1R1A PPP1R27 PPP1R3A PPP1R3B PPP1R3C PRKAA2 PRKAB2 PRKAG3 PRKG1 PROB1 PTP4A3 RAD23A RBM24 RHOBTB1 RNF123 RP11-451G4.2 RP11-766F14.2 RPL3L RPL7P3 RRAD
RTN2 RYR1 S100A1 SAMD4A SCN1B SCN4A SEMA6C SETD7 SGCA SGCD SGCG SH3BGR SHISA4 SIX1 SLC20A2 SLC25A12 SLC25A4 SLC41A1 SLN SMCO1 SMPX SMTNL1 SMTNL2 SMYD1 SNTA1
SPEG SPTB SRL STAC3 STBD1 STYXL2 SVIL SYNM SYNPO SYNPO2 SYNPO2L SYPL2 TACC2 TBX15 TCAP TCEA3 TEAD4 TMEM38A TMEM52 TMOD4 TNNC1 TNNC2 TNNI1 TNNI2 TNNT1
TNNT3 TPM2 TRDN TRIM54 TRIM63 TRIM7 TRIP10 TTN TXLNB UBE3C UBR3 UCP3 UNC45B USP13 VGLL2 WI2-1896O14.1 XIRP1 XIRP2 XPO4 YBX3 YIPF7 ZBTB47 ZNF106 ZYG11B

Gene set: PHKA1 IDG kinase ARCHS4 coexpression
